zinc ion transmembrane transport
Sus scrofa, Gene Ontology annotations

A process in which a zinc II ion is transported from one side of a membrane to the other by means of some agent such as a transporter or pore.

Identifier: GO:0071577
Synonyms: zinc II ion transmembrane transport; zinc ion membrane transport; zinc transmembrane transport
Parent terms: is a zinc ion transport; is a monoatomic cation transmembrane transport
Child terms with annotated genes: zinc ion import into organelle (4); zinc ion import across plasma membrane (9); zinc export across plasma membrane (1)
Aspect: biological process
Evidence codes: IBA biological aspect of ancestor; IEA electronic annotation

Genes annotated directly (5):
- SLC30A3 (solute carrier family 30 member 3): involved in, IBA; IEA
- SLC30A8 (solute carrier family 30 member 8): involved in, IBA
- SLC30A2 (solute carrier family 30 member 2): involved in, IBA
- SLC39A13 (solute carrier family 39 member 13): involved in, IBA; IEA
- SLC39A7 (solute carrier family 39 member 7): involved in, IEA; IBA

Genes annotated directly: involved in, IEA (15):
SLC30A7, SLC39A4, TRPM7, SLC11A1, SLC39A1, SLC30A4, SLC39A10, TRPM2, SLC39A9, SLC39A2, SLC30A6, SLC1A1, SLC30A1, SLC39A5, SLC39A8

Further genes annotated to more specific terms (6):
AP3D1, SLC30A5, SLC39A11, SLC39A12, SLC39A14, TMEM163
